GO term: oxidoreductase activity, acting on NAD(P)H, heme protein as acceptor
Species: Bos taurus
Database: Gene Ontology annotations
Description: Catalysis of an oxidation-reduction (redox) reaction in which NADH or NADPH acts as a hydrogen or electron donor and reduces a heme protein.
Identifier: GO:0016653
Synonyms: oxidoreductase activity, acting on NADH or NADPH, haem protein as acceptor
Parent terms: is a oxidoreductase activity, acting on NAD(P)H
Child terms with annotated genes: NADPH-hemoprotein reductase activity (2); cytochrome-b5 reductase activity, acting on NAD(P)H (5)
Aspect: molecular function
Evidence codes: IEA electronic annotation; ISS sequence or structural similarity

Genes annotated directly (3):
- CYB5R4 (cytochrome b5 reductase 4): enables, IEA
- NDOR1 (NADPH dependent diflavin oxidoreductase 1): enables, ISS
- AMBP (alpha-1-microglobulin/bikunin precursor): enables, ISS

Further genes annotated to more specific terms (6):
- CYB5R3 (cytochrome b5 reductase 3)
- POR (cytochrome p450 oxidoreductase)
- MTRR (5-methyltetrahydrofolate-homocysteine methyltransferase reductase)
- CYB5R2 (cytochrome b5 reductase 2)
- CYB5R1 (cytochrome b5 reductase 1)
- CYB5R5 (cytochrome b5 reductase 5 (putative))
